GO term: protein histidine phosphatase activity
Species: Macaca mulatta
Database: Gene Ontology annotations
Description: Catalysis of the reaction: protein histidine phosphate + H2O = protein histidine + phosphate.
Identifier: GO:0101006
Parent terms: is a phosphoprotein phosphatase activity; is a hydrolase activity, acting on phosphorus-nitrogen bonds
Aspect: molecular function
Evidence codes: IBA biological aspect of ancestor; IEA electronic annotation

Genes annotated directly (1):
- PHPT1 (phosphohistidine phosphatase 1): enables, IEA; IBA
